Organism: Caenorhabditis elegans
Source: WormEnrichr library GO Cellular Component AutoRIF
Set type: genes linked to the term through PubMed papers that mention both

Genes (16):
atf-4, atfs-1, cam-1, cwn-1, cwn-2, daf-16, fic-1, hmgs-1, hsf-1, hsp-16.2, hsp-70, lin-18, plr-1, rnf-1, ulp-4, wht-6

Gene list: cytosol (GO:0005829)
